# homologous chromosome orientation in meiotic metaphase I

Organism: Rattus norvegicus
Source: Gene Ontology annotations
Aspect: biological process
Evidence codes: IEA electronic annotation; IMP mutant phenotype; ISO sequence orthology; ISS sequence or structural similarity

The cell cycle process in which the sister centromeres and kinetochores of one chromosome are fused and orientated so the chromosomes attach to microtubules that emanate from the same spindle pole. This process ensures that homologous l chromosomes are segregated at anaphase of meiosis I.

Genes annotated directly (2):
- Brca2 (BRCA2, DNA repair associated): involved in, IMP PMID:16964288
- Zwint (ZW10 interacting kinetochore protein): involved in, ISS; IEA; ISO

Identifier: GO:0031619
Parent terms: is a chromosome localization; part of meiotic metaphase I homologous chromosome alignment
